Gene set: GOMF_HISTONE_KINASE_ACTIVITY
Species: Mus musculus
Database: MSigDB 2026.2.Mm, GO molecular function
Description: histone kinase activity
Exact source: GO:0035173

Members (29):
- Atm (ataxia telangiectasia mutated)
- Atr (ataxia telangiectasia and Rad3 related)
- Aurka (aurora kinase A)
- Aurkb (aurora kinase B)
- Baz1b (bromodomain adjacent to zinc finger domain, 1B)
- Bub1 (BUB1, mitotic checkpoint serine/threonine kinase)
- Cdk1 (cyclin dependent kinase 1)
- Cdk2 (cyclin dependent kinase 2)
- Cdk5 (cyclin dependent kinase 5)
- Cdk9 (cyclin dependent kinase 9)
- Chek1 (checkpoint kinase 1)
- Dcaf1 (DDB1 and CUL4 associated factor 1)
- Haspin (histone H3 associated protein kinase)
- Hipk4 (homeodomain interacting protein kinase 4)
- Jak2 (Janus kinase 2)
- Map3k7 (mitogen-activated protein kinase kinase kinase 7)
- Mst1 (macrophage stimulating 1 (hepatocyte growth factor-like))
- Pkm (pyruvate kinase, muscle)
- Pkn1 (protein kinase N1)
- Prkaa1 (protein kinase, AMP-activated, alpha 1 catalytic subunit)
- Prkaa2 (protein kinase, AMP-activated, alpha 2 catalytic subunit)
- Prkaca (protein kinase, cAMP dependent, catalytic, alpha)
- Prkca (protein kinase C, alpha)
- Prkcb (protein kinase C, beta)
- Prkdc (protein kinase, DNA activated, catalytic polypeptide)
- Rps6ka4 (ribosomal protein S6 kinase A4)
- Rps6ka5 (ribosomal protein S6 kinase A5)
- Slk (STE20-like kinase)
- Vrk1 (vaccinia related kinase 1)
